microRNA set: DNAH9
Species: Homo sapiens
Database: miEAA, miRTarBase mature

microRNAs (58):
hsa-miR-5582-5p, hsa-miR-6884-5p, hsa-miR-4710, hsa-miR-3122, hsa-miR-3929, hsa-miR-4269, hsa-miR-3622a-3p, hsa-miR-6799-5p, hsa-miR-149-3p, hsa-miR-6086, hsa-let-7i-5p, hsa-miR-887-5p, hsa-miR-499a-3p, hsa-miR-6765-3p, hsa-miR-4468, hsa-miR-4478, hsa-miR-4756-3p, hsa-miR-6840-3p, hsa-miR-3927-3p, hsa-miR-7160-5p, hsa-miR-6513-5p, hsa-miR-6499-3p, hsa-miR-129-5p, hsa-miR-485-5p, hsa-miR-455-3p,
hsa-miR-4649-3p, hsa-miR-665, hsa-miR-5007-5p, hsa-let-7c-5p, hsa-let-7b-5p, hsa-miR-4797-5p, hsa-miR-3622b-3p, hsa-let-7f-5p, hsa-miR-7855-5p, hsa-miR-4458, hsa-miR-4500, hsa-miR-4524a-3p, hsa-miR-3913-5p, hsa-miR-4451, hsa-miR-6516-5p, hsa-miR-30c-2-3p, hsa-miR-1827, hsa-miR-98-5p, hsa-let-7e-5p, hsa-miR-7106-5p, hsa-miR-450a-1-3p, hsa-let-7g-5p, hsa-let-7a-5p, hsa-miR-6715b-5p, hsa-miR-4728-5p,
hsa-miR-6831-5p, hsa-miR-499b-3p, hsa-let-7d-5p, hsa-miR-377-5p, hsa-miR-30c-1-3p, hsa-miR-6788-5p, hsa-miR-6785-5p, hsa-miR-6883-5p
